crabp2b
Danio rerio, FishEnrichr library GO Biological Process 2018

Set type: genes annotated to a Gene Ontology biological process

Genes (53):
igfbp2b, fgfr1b, fgfr2, eaf2, foxc1a, fezf2, pkp1b, kitb, mgll, ctnnd2b, igf1rb, aldh1a2, kita, dipk2ab, samsn1b, si:ch73-40a2, erbb2, mst1ra, igfbp5b, kdr, zic2a, nomo, insrb, tmem204, ctnnd2a,
hhip, fgfr4, ek1, zic2b, eaf1, lbx1b, samsn1a, hspa8, chsy1, prss23, flt1, igfbp2a, flt3, fgfr1a, arrb2b, ephb2a, adcyap1b, kdrl, tyro3, arl6, ephb2b, insra, fgfr3, bbs1, mst1rb,
flt4, igfbp5a, dipk2aa
